Organism: Schizosaccharomyces pombe
Source: PomBase single-locus phenotype annotations

Genes whose perturbation gives this phenotype (13):
- csi2 (protein Csi2): csi2delta (deletion, microscopy) PMID:25253718
- nup132 (nucleoporin, WD repeat Nup132): nup132delta (deletion, microscopy) PMID:26483559
- mto1 (gamma tubulin complex linker Mto1): mto1delta (deletion, microscopy) PMID:15772152
- cdc25 (protein tyrosine phosphatase Cdc25): cdc25-22 (amino_acid_mutation, Not assayed or wild type, microscopy) PMID:30806623
- wee1 (protein kinase Wee1): wee1-50 (amino_acid_mutation, Not assayed or wild type, microscopy) PMID:30806623
- rad21 (mitotic cohesin complex non-SMC subunit Rad21): rad21-RERE (amino_acid_mutation, Not assayed or wild type, microscopy) PMID:11882285
- mad2 (mitotic spindle checkpoint protein Mad2): mad2-S92A (amino_acid_mutation, Not assayed or wild type, microscopy) PMID:26882497
- mad3 (mitotic spindle checkpoint protein Mad3): mad3-C9A (amino_acid_mutation, Not assayed or wild type, microscopy) PMID:26882497
- mph1 (dual-specificity protein kinase Mph1): mph1-kd (amino_acid_mutation, Not assayed or wild type, microscopy) PMID:26882497
- dis1 (TOG/XMAP215 microtubule plus end tracking polymerase Dis1): dis1-6A (amino_acid_mutation, Not assayed or wild type, microscopy) PMID:16920624; dis1-6E (amino_acid_mutation, Not assayed or wild type, microscopy) PMID:16920624
- dfp1 (Hsk1-Dfp1 kinase complex regulatory subunit Dfp1): dfp1-3A (amino_acid_mutation, Not assayed or wild type, microscopy) PMID:31000521
- cut2 (securin cut2): cut2delta80N (partial_amino_acid_deletion, Not assayed or wild type, microscopy) PMID:26527280
- cnp1 (centromere-specific histone H3 CENP-A): cnp1delta (deletion, microscopy) PMID:10864871

Phenotype: normal duration of mitotic M phase
A cell cycle phenotype in which the duration of M phase of the mitotic cell cycle is normal (i.e. indistinguishable from wild type).
Identifier: FYPO:0004310
Synonyms: normal duration of M phase of mitotic cell cycle
Parent terms: is a normal mitotic cell cycle phase
